Set: EPHB6
Species: Homo sapiens
Database: Harmonizome dataset Pathway Commons Protein-Protein Interactions
Description: EPH receptor B6. This gene encodes a member of a family of transmembrane proteins that function as receptors for ephrin-B family proteins. Unlike other members of this family, the encoded protein does not contain a functional kinase domain. Activity of this protein can influence cell adhesion and migration. Expression of this gene is downregulated during tumor progression, suggesting that the protein may suppress tumor invasion and metastasis. Alternative splicing results in multiple transcript variants. [provided by RefSeq, Jul 2013] (NCBI Entrez Gene Database, 2051)
Link: http://www.ncbi.nlm.nih.gov/gene/2051
Set type: interacting protein
Association: protein-protein associations from low-throughput or high-throughput protein-protein interaction data
Measurement: association by data aggregation

Genes (106):
AFDN, APH1A, APH1B, ARHGAP35, ARID1A, ARNT2, ATF7, BCL11A, BCL6, CACNA1A, CBL, CRK, CRKL, CSMD1, DDX6, DNAH9, DROSHA, DVL1, DVL2, DVL3, E2F3, EBF1, EFNB1, EFNB2, EFNB3,
EHMT1, EIF2AK3, EIF4ENIF1, ELF1, EPHB1, EPHB4, ERCC5, GIT1, GRB2, GRIN2B, HDAC4, HDAC5, HDAC9, HDHD2, HELZ2, HNF1A, HSF4, HSP90AA1, HSP90AB1, IDI2, KDM2A, KIF13B, KMT2B, LIMK1, LIMK2,
LPAR2, LPAR4, LSM1, MAPK8IP3, MED23, MMP2, MMP9, MTMR6, MYL12A, NCOR2, NCSTN, NKRF, OLA1, OSBPL1A, PAK1, PAK2, PAK3, PANX3, PARP12, PCDH9, PIP4K2A, PIP4K2B, PIP5K1A, PIP5K1B, PIP5K1C,
PLPP3, POU2F3, PPARGC1A, PSEN2, PSENEN, PTEN, PTK2, RAC1, SAE1, SAT1, SDC2, SENP7, SIN3A, SMAD2, SMO, SPEN, SPTLC2, TBL1XR1, TIAM1, TNFRSF8, TRAF3IP3, TRIB3, UTP6, VAV2, VAV3,
WDR35, WNK4, WNT16, YY1, ZMYND8, ZNF443
